Relations of Homo sapiens F2RL1 in MSigDB transcription factor motif sets, through Pathway Commons

F2RL1 has its expression controlled by HNF1A; RFX1; TCF3.